Organism: Rattus norvegicus
Source: Alliance of Genome Resources disease annotations
Evidence codes: IEA electronic annotation

Associated genes (1):
- Spta1 (spectrin, alpha, erythrocytic 1): implicated via orthology, IEA based on SPTA1 (Hsa)

Disease: hereditary pyropoikilocytosis
A hemolytic anemia characterized by microspherocytosis, poikilocytosis, and an unusual thermal sensitivity of red cells that has material basis in mutation in the alpha-spectrin or the beta-spectrin gene.
Identifier: DOID:0061026
Synonyms: HPP
Parent terms: is a autosomal recessive disease; is a hereditary elliptocytosis
